# cranioectodermal dysplasia 2

Organism: Rattus norvegicus
Source: Alliance of Genome Resources disease annotations
Evidence codes: IEA electronic annotation

A cranioectodermal dysplasia that has material basis in compound heterozygous mutation in the WDR35 gene on chromosome 2p24.

Associated genes (1):
- Wdr35 (WD repeat domain 35): implicated via orthology, IEA based on WDR35 (Hsa)

Identifier: DOID:0080804
Synonyms: CED2
Parent terms: is a cranioectodermal dysplasia
